# ZBTB49 (zinc finger and BTB domain containing 49)

Organism: Homo sapiens
Source: ChEA3 tissue library, fibroblast
Content: genes co-expressed with the factor in samples of this tissue

Co-expressed genes (300):
HIGD1AP2, RP11-131M6.1, HMGB1P42, SNRPEP7, HMGB1P46, AC108059.2, AC000041.8, BOLA1, RPS15AP38, GNL2P1, SEPTIN10P1, RP11-23J9.6, HMGN2P23, THAP7, OR6K1P, RP11-377K22.2, ECEL1P2, AC090286.2, COX20P2, RP11-132G19.3, BMS1P19, AC091304.1, CTD-2031P19.4, RPL41P5, RPSAP26,
ENPP7P6, RP11-536P16.2, AC007365.4, RP11-351I21.6, PPP1R3D, LRRC37A7P, CDC42P1, ZNF160, SEC13, DDX20, USP34, RP11-395L14.13, RP11-1174L13.2, HERC2P7, RFX1, EFCAB14P1, BTBD7, SLC5A6, MSH4, SYCE1, AC005300.5, RP11-283C24.2, GPR171, BUD31P1, RP13-619I2.2,
RP11-111F5.1, SUMO2P14, NDUFB9P2, SNF8, AK4P1, RP11-204M4.1, RAD21, AC013399.3, EP400, CTB-88F18.4, KPNA4, LIPA, AC012493.1, AC087499.4, DDX59, RP11-321C24.4, MLLT10P1, ZCCHC4, RP11-310A13.2, VEPH1, RP11-443F16.1, CHD9, RP11-302M6.4, RP11-419L20.2, CH17-184J24.1,
IFI27L2, COQ7, CEP295NL, DNLZ, CCDC71, NBPF9, RPL36AP29, RP11-101O6.2, COX7B2, APIP, AL590762.11, RP11-334A14.2, NFKBIB, RP1-107N3.1, HTATSF1, TRIM77BP, AC114812.10, KRT18P24, RP11-835E18.4, ASPRV1, CTD-2666L21.3, AC068657.2, OXER1, RP11-697N18.1, UMODL1,
SS18L2P1, NRBF2P4, SETP3, CTAGE15, AC073072.1, RP11-485M7.1, B3GALT2, SAXO5, GAPDHP66, RP11-137L10.5, CCDC171, RP1-305G21.1, VN1R108P, SH3BP4, BOLA2P2, RP5-1009N12.1, RP11-167N24.3, CDK5P1, CCNB3, ZAR1L, COL20A1, RP3-476K8.4, AC005786.3, KRT18P12, RPL12P11,
ELP3, DUX4L46, RP11-624L12.1, OR7E11P, SAR1AP4, RABEP1, USP32P3, AP001052.1, RP11-326C3.16, RP11-77K12.7, RGPD8, AC079807.3, SUMO2P8, DUSP12P1, PDP2, SUPT20H, IRF5, MCCC1, PEX12P1, RP11-124L9.1, EEA1, RP3-468K18.5, RP4-597N16.1, TMCO2, SMC5,
RP11-77O7.1, RP11-278C7.1, DBIL5P, RIMKLBP1, TRIM60P19, HEATR6, TMCC3, RP11-713H12.2, RP11-119D9.4, SRR, AC024937.2, RP11-350D23.4, DHX8, GINS2, CTB-14A14.2, USP41P, MAP4K3, CKS1BP5, TMPRSS7, PRORP, RP11-745A24.2, TTLL2, NUBPL, ACTR6P1, PMCHL2,
TMEM210, RP11-301G23.1, CTD-2207L17.1, RP11-99A14.1, ACSM1, ENO1P3, COPS3, FCRL4, AC013467.1, FRG1KP, RP11-174N3.4, GDI2P2, JKAMPP1, PABIR2, NUTF2P8, HMGN2P4, IL23A, USP46, PTPN2, SULT1C4, RPL12P2, RPS16P8, YBX1P8, RP11-82O19.2, MAP1LC3P,
TPRXL, SRMP2, RP6-191P20.3, TRIM23, SMAD1, ZNF182, EEF1G, ELL2P2, ADAM21, RP11-572M11.2, NIT2, NSD3, TRIP11, AP3M2, DCTN1, RP11-365F18.6, TRIM64C, COX7BP2, SLAMF9, RP11-673C5.1, GUSBP3, PPP1R2P10, RP11-15J10.9, RP11-466G12.2, KRTAP4-1,
ATG16L1, PLPPR5, RHOQP1, PDCD2, M1AP, STYX, RP11-379K17.5, VPS37A, RP11-172C16.4, SGCG, RSAD1, AADAT, ZNF821, RP11-383G6.4, DPEP2, RP11-85L21.5, RP11-451H23.1, HSPA9, SLC14A2, DST, RP11-54J7.2, EFCAB10, MGA, CLTRN, INSRR,
MTND4LP9, NFS1, RP11-175I17.6, GUCA1A, AC092641.2, SSU72P1, SLF2, RP11-392A14.9, RP11-1267H10.2, ZNRF3, PRH1, RP11-874G11.1, PEX12, RP5-925F19.1, ZFYVE1, RP11-451M19.2, PRH2, RP11-244E17.1, AC008171.1, MPHOSPH9, RP11-244H3.4, PLET1, CYCSP6, RPL12P23, KCTD2,
PEX7, CLEC1A, SDF2L1, AC018442.1, RP11-574K11.27, RP11-374M1.10, SFXN4, PPIHP1, CPSF7, MRPS22, RP11-326E7.1, TOPORS, RPH3A, RP11-383G10.3, RP3-347M6.2, AC092580.1, MEX3B, ATP6V1H, CSRNP2, CUBNP2, PRDM9, TPT1P2, RP11-365O16.1, AC243587.1, HMGN2P5
